nucleotidase activity
Gallus gallus, Gene Ontology annotations

Catalysis of the reaction: a nucleotide + H2O = a nucleoside + phosphate.

Identifier: GO:0008252
Parent terms: is a phosphatase activity
Child terms with annotated genes: 5'-nucleotidase activity (11); 3'-nucleotidase activity (2); 3'(2'),5'-bisphosphate nucleotidase activity (2)
Aspect: molecular function
Evidence codes: IEA electronic annotation

Genes annotated directly (1):
- NT5M (5',3'-nucleotidase, mitochondrial): enables, IEA

Further genes annotated to more specific terms (12):
- ALPL (alkaline phosphatase, biomineralization associated)
- BPNT1 (3'(2'), 5'-bisphosphate nucleotidase 1)
- HDDC2 (HD domain containing 2)
- IMPAD1 (inositol monophosphatase domain containing 1)
- LOC770392 (cytosolic 5'-nucleotidase 1A-like)
- NT5C1A (5'-nucleotidase, cytosolic IA)
- NT5C1B (5'-nucleotidase, cytosolic IB)
- NT5C2 (5'-nucleotidase, cytosolic II)
- NT5C3A (5'-nucleotidase, cytosolic IIIA)
- NT5C3B (5'-nucleotidase, cytosolic IIIB)
- NT5DC4 (5'-nucleotidase domain containing 4)
- NT5E (5'-nucleotidase ecto)
